Relations of Homo sapiens CCL13 in curated interaction databases, through Pathway Commons

CCL13 interacts with ACKR2 (BioGRID/HPRD) [PMID 9405404]; ACKR4 (DIP/HPRD) [PMID 10734104]; APP (BioGRID) [PMID 21832049]; CCL11 (IntAct/BioGRID) [PMID 28381538]; CCL2 (BioGRID) [PMID 28381538]; CCL21 (IntAct/BioGRID) [PMID 28381538]; CCL24 (IntAct/BioGRID) [PMID 28381538]; CCL26 (IntAct/BioGRID) [PMID 28381538]; CCL28 (IntAct/BioGRID) [PMID 28381538]; CCL5 (IntAct/BioGRID) [PMID 28381538]; CCL8 (IntAct/BioGRID) [PMID 28381538]; CCR2 (DIP/HPRD) [PMID 9195948, 12149192]; CCR3 (DIP/HPRD) [PMID 10733106, 12149192]; CCR5 (DIP/HPRD) [PMID 10477718]; CXCL10 (IntAct/BioGRID) [PMID 28381538]; CXCL11 (IntAct/BioGRID) [PMID 28381538]; CXCL12 (IntAct/BioGRID) [PMID 28381538]; CXCL14 (IntAct/BioGRID) [PMID 28381538]; CXCL17 (IntAct/BioGRID) [PMID 28381538]; CXCL9 (IntAct/BioGRID) [PMID 28381538]; CXCR3 (DIP) [PMID 9660793]; HNRNPH3 (IntAct/HPRD) [PMID 16169070]; MMP1 (HPRD) [PMID 12149192]; MMP3 (HPRD) [PMID 12149192]; NOD2 (BioGRID) [PMID 27812135].
CCL13 interacts with NPM1 (IntAct/BioGRID) [PMID 30021884]; PF4 (IntAct/BioGRID) [PMID 28381538]; PPBP (IntAct/BioGRID) [PMID 28381538]; RARA (BioGRID) [PMID 30021884]; XCL1 (IntAct/BioGRID) [PMID 28381538].